Organism: Homo sapiens
Source: Gene Ontology annotations
Aspect: biological process
Evidence codes: IEA electronic annotation; ISS sequence or structural similarity

Genes annotated directly (1):
- IMPACT (impact RWD domain protein): involved in, ISS; IEA

GO term: regulation of cytoplasmic translational initiation in response to stress
Modulation of the frequency, rate or extent of cytoplasmic translational initiation as a result of a stimulus indicating the organism is under stress. The stress is usually, but not necessarily, exogenous (e.g. temperature, humidity, ionizing radiation).
Identifier: GO:1990611
Parent terms: is a regulation of translational initiation in response to stress; is a regulation of cytoplasmic translational initiation; is a regulation of cytoplasmic translation in response to stress
